# retromer complex binding

Organism: Xenopus tropicalis
Source: Gene Ontology annotations
Aspect: molecular function
Evidence codes: IBA biological aspect of ancestor

Binding to a retromer complex.

Genes annotated directly (2):
- m6pr (mannose-6-phosphate receptor (cation dependent)): enables, IBA
- washc2c (WASH complex subunit 2C): enables, IBA

Identifier: GO:1905394
Parent terms: is a protein-containing complex binding
